negative regulation of glial cell apoptotic process
Sus scrofa, Gene Ontology annotations

Any process that stops, prevents, or reduces the frequency, rate, or extent of glial cell apoptotic process.

Identifier: GO:0034351
Synonyms: down regulation of glial cell apoptosis; down-regulation of glial cell apoptosis; downregulation of glial cell apoptosis
Parent terms: is a regulation of glial cell apoptotic process; is a negative regulation of apoptotic process
Regulates: negatively regulates glial cell apoptotic process
Child terms with annotated genes: negative regulation of oligodendrocyte apoptotic process (1)
Aspect: biological process
Evidence codes: IEA electronic annotation

Genes annotated directly: involved in, IEA (6):
TREM2, PRKCI, PRKCH, CCL2, PRKCA, DLL1

Further genes annotated to more specific terms (1):
- GAS6 (growth arrest specific 6)
